Organism: Homo sapiens
Source: DoRothEA, low-confidence levels D and E
Confidence scale: A (highest, curated) to E (lowest, predicted from motifs or co-expression)

Confidence E, positive mode of regulation (274):
LRCH4, PDZD2, MPP7, C22orf23, CNNM4, ZNF827, SYT7, BICRA, WNK2, SRRM2, TMEM252, PLLP, NDRG4, SSH3, SYTL2, VSIG2, DVL2, KIF26A, GTF3C1, ALS2CL, SHROOM3, CELSR1, ARHGEF4, ARPC3, TMEM63B,
NFRKB, EP400, SIPA1L3, PPP1R13B, SGSH, FLNC, KIF13B, COBL, PTGES3L, DLX3, SRGN, IFNLR1, PCNT, COL4A5, SEMA4D, MACF1, ATP2A3, MYH14, MAPKBP1, FZR1, ZBTB4, TMEM184A, NKPD1, RALGPS1, SULT2B1,
EPHB1, TMSB10, FTL, SLC6A8, ATP7A, MARVELD2, EPHA1, UBA52, B4GALNT3, CAMK2G, CCDC88C, ENTREP1, SYNE2, GTF2IRD1, MED24, CTNND2, DBNDD2, PTCHD1, RNF123, KLHL30, ITGA3, CGNL1, PPARGC1B, PPP1R13L, CACNA1H,
MSI2, LZTS2, IGSF3, ACSM1, DIDO1, IRF6, SREBF2, BCL7A, TEAD3, CMYA5, NBEAL2, CCDC120, NHSL3, BCAM, PLTP, KCNQ4, KRT23, SPTAN1, SERINC2, SACK1G, MAP3K9, OBSCN, MEF2D, TTLL7, PPIB,
LIMS2, THSD4, MYOM1, AIF1, ARVCF, PGM5, TRAK1, PATJ, GORASP1, ACTN4, SRGAP3, CNKSR1, C3orf52, HDDC2, ZBTB7B, GABRG3, ADCY9, NUMA1, EVPL, MPRIP, CD274, MICAL3, ARHGEF10L, RNF130, ATG16L1,
MADD, LARGE1, BLOC1S2, ABR, JUP, ARHGEF9, MARK2, PPP1R12B, TNRC18, RASL12, SPEG, TSPAN2, ZER1, TXNDC12, TSC2, KCNMB1, GATA2, PPFIA3, RERE, NOTCH1, ILK, JAG2, SGSM3, TREX2, PAK4,
ANKRD27, HID1, PTPRF, ARHGEF37, SLC5A1, SLC25A23, ANK3, AHDC1, MYLK, SEMA3F, IFNGR2, IGF1R, ARHGEF18, ZSWIM4, CREBBP, TOM1L2, FBXL22, LAMA3, TRPM4, SLC44A2, CCDC85C, AKAP1, DIS3L2, LMO7, SLC25A4,
RDH13, DAB2IP, CACNA1C, MAGI1, ARFGEF3, KCNMA1, SHANK2, PPP1R26, TPPP, TPM1, IFFO2, ROGDI, CEP85, RPL22L1, STEAP1, ANO1, ZMIZ1, HERC2, CELSR2, KDM4B, CAMSAP1, SORBS1, DLG3, ZNF710, PROB1,
CCDC57, ANKRD11, PIK3C2B, RUSC2, ZNF587, MYO18A, ARHGEF17, HOMER2, SLC37A1, OSBPL6, RAI1, WWC3, IFITM1, DOT1L, KCNN2, KATNIP, KIAA1671, AGRN, RYR2, HIP1R, CASKIN2, TACC2, GPR157, AFDN, GSE1,
USP36, SGSM2, GCNT2, KIF21A, ASB2, PIAS3, ERBB3, TET3, PVR, MMP15, CNN1, LIPH, PPP2R3A, SEC11A, PANK4, LRP5, MACC1, HTT, PTPN3, EPPK1, NEO1, C1orf226, FRY, NOS1AP, PTPN21,
CCDC9B, RPTOR, SH2B3, NT5DC1, ZNF22, SVIL, ERBB2, PRKCZ, CLEC16A, NCS1, N4BP3, FSCN2, USP54, PLXNB1, SAMD12, HECTD4, XK, DENND2B, MICALL1, STOX2, CRACR2B, SYNE1, POLR2G, SIPA1L1

Transcription factor: CASZ1 (castor zinc finger 1)
